Organism: Caenorhabditis elegans
Source: WormBase phenotype annotations

Genes whose perturbation gives this phenotype (1):
- pxn-2 (Peroxidasin homolog pxn-2): (allele) WBPaper00037647

Further genes annotated to more specific terms (8):
vab-19 C08F8.9 pat-2 rap-3 pat-3 lin-3 unc-52 ina-1

Phenotype: basement membrane phenotype
Animals exhibit variations or abnormalities in the structure, integrity, function, or quality of basement membranes, compared to controls.
Identifier: WBPhenotype:0002588
Synonyms: basement membrane abnormal
Parent terms: is a pericellular component physiology phenotype
Child terms with annotated genes: basement membrane remodeling variant (4); basement membrane composition phenotype (6)
